# regulation of flower development

Organism: Arabidopsis thaliana
Source: Gene Ontology annotations
Aspect: biological process
Evidence codes: IBA biological aspect of ancestor; IDA direct assay; IEA electronic annotation; IEP expression pattern; IGI genetic interaction; IMP mutant phenotype

Any process that modulates the frequency, rate or extent of flower development.

Genes annotated directly (73):
- AFO (Plant-specific transcription factor YABBY family protein): acts upstream of or within, IMP PMID:10331982
- AGL42 (AGAMOUS-like 42): acts upstream of or within, IMP PMID:21609362
- AGL71 (AGAMOUS-like 71): acts upstream of or within, IMP PMID:21609362 | involved in, IMP PMID:21609362
- AGL72 (K-box region and MADS-box transcription factor family protein): acts upstream of or within, IMP PMID:21609362
- AT1G20823 (RING/U-box superfamily protein): acts upstream of or within, IMP PMID:26086094
- AT3G01890 (SWIB/MDM2 domain superfamily protein): acts upstream of or within, IMP PMID:26106148
- AT3G11450 (DnaJ and Myb-like DNA-binding domain-containing protein): acts upstream of or within, IGI with AT5G06110 PMID:27630184
- AT3G24870 (Helicase/SANT-associated, DNA binding protein): involved in, IMP; IEA
- AT3G24880 (Helicase/SANT-associated, DNA binding protein): involved in, IMP; IEA
- AT5G06110 (DnaJ and myb-like DNA-binding domain-containing protein): acts upstream of or within, IGI with AT3G11450 PMID:27630184
- AT5G24240 (phosphatidylinositol 4-kinase gamma-like protein): acts upstream of or within, IMP PMID:25879253
- AT5G65300 (uncharacterized protein): involved in, IMP PMID:33281837
- ATX1: acts upstream of or within, IMP PMID:12699618; IGI with SDG25 PMID:19855050 | involved in, IMP PMID:17881378
- BBX30 (B-box type zinc finger family protein): involved in, IMP PMID:27015278
- BBX31 (B-box type zinc finger family protein): involved in, IMP PMID:27015278
- BBX32 (B-box 32): acts upstream of or within, IMP PMID:21700722
- BOA (Homeodomain-like superfamily protein): acts upstream of or within, IMP PMID:21447790
- CHC1 (SWIB/MDM2 domain superfamily protein): acts upstream of or within, IMP PMID:26106148
- CLF (SET domain-containing protein): involved in, IMP PMID:17881378
- CLV2 (Leucine-rich repeat (LRR) family protein): acts upstream of or within, IMP PMID:9729492
- CML23 (calmodulin like 23): acts upstream of or within, IGI with TCH2 PMID:19517005
- CO (B-box type zinc finger protein with CCT domain-containing protein): acts upstream of or within, IMP PMID:11323677 | involved in, IEA; IBA
- COI1 (RNI-like superfamily protein): acts upstream of or within, IMP PMID:20435902
- COL1 (CONSTANS-like 1): acts upstream of or within, IMP PMID:12019243 | involved in, IEA; IBA
- COL2 (CONSTANS-like 2): acts upstream of or within, IMP PMID:11359606 | involved in, IEA; IBA
- CRN (Protein kinase superfamily protein): acts upstream of or within, IMP PMID:12932329
- CRY2 (cryptochrome 2): acts upstream of or within, IDA PMID:17259260
- CYP71 (cyclophilin71): acts upstream of or within, IMP PMID:17704213
- EIP9 (Chaperone DnaJ-domain superfamily protein): acts upstream of or within, IMP PMID:21700722
- ELF3 (hydroxyproline-rich glycoprotein family protein): acts upstream of or within, IMP PMID:10759510 | involved in, IBA
- ELF4 (EARLY FLOWERING-like protein (DUF1313)): acts upstream of or within, IMP PMID:12214234
- EMF1 (embryonic flower 1 (EMF1)): involved in, IMP PMID:23632855; IBA
- ESD4 (Cysteine proteinases superfamily protein): acts upstream of or within, IMP PMID:14507998
- FCA (flowering time control protein FCA): acts upstream of or within, IMP PMID:11457959 | involved in, IEA
- FD (Basic-leucine zipper (bZIP) transcription factor family protein): acts upstream of or within, IGI with LFY PMID:16099979
- FT (PEBP (phosphatidylethanolamine-binding protein) family protein): acts upstream of or within, IGI with BOP2, BOP1 PMID:20626659
- FY (Transducin/WD40 repeat-like superfamily protein): acts upstream of or within, IMP PMID:1896021
- GAS41 (YEATS family protein): involved in, IMP
- HEN1 (double-stranded RNA binding protein-related / DsRBD protein-like protein): acts upstream of or within, IMP PMID:11917084
- HK2 (histidine kinase 2): involved in, IMP PMID:19913077; IEA
- HK3 (histidine kinase 3): involved in, IMP PMID:19913077; IEA
- JAG (C2H2 and C2HC zinc fingers superfamily protein): involved in, IMP PMID:26390296
- KNU (C2H2 and C2HC zinc fingers superfamily protein): acts upstream of or within, IMP PMID:19651987 | involved in, IBA
- LFY (floral meristem identity control protein LEAFY (LFY)): involved in, IBA
- LIF2 (RNA-binding (RRM/RBD/RNP motifs) family protein): involved in, IMP PMID:21304947
- LSU4 (response to low sulfur 4): involved in, IMP PMID:20848913
- LUG (transcriptional corepressor LEUNIG): involved in, IMP PMID:18390806
- LUH (LEUNIG-like protein): involved in, IMP PMID:18390806; IBA
- MAF1 (K-box region and MADS-box transcription factor family protein): acts upstream of or within, IMP PMID:11351076 | involved in, IEA
- MED8 (mediator subunit 8): acts upstream of or within, IMP PMID:19671879 | involved in, IBA
- MEE27 (Transcription factor jumonji (jmj) family protein / zinc finger (C5HC2 type) family protein): involved in, IDA PMID:22555401
- MNP (GATA type zinc finger transcription factor family protein): acts upstream of or within, IGI with CLV1 PMID:15367721 | involved in, IMP PMID:26390296
- MSI1 (Transducin/WD40 repeat-like superfamily protein): acts upstream of or within, IMP PMID:16554362
- MYB13 (myb domain protein 13): involved in, IMP PMID:9681014
- MYB17 (myb domain protein 17): acts upstream of or within, IMP PMID:21750030
- PAN (bZIP transcription factor family protein): acts upstream of or within, IMP PMID:19395639 | involved in, IBA
- PFT1 (phytochrome and flowering time regulatory protein (PFT1)): acts upstream of or within, IMP PMID:17916114
- PIN1AT (peptidylprolyl cis/trans isomerase, NIMA-interacting 1): acts upstream of or within, IMP PMID:20129060
- PRMT4A (protein arginine methyltransferase 4A): acts upstream of or within, IGI with PRMT4B PMID:18660432 | involved in, IEA
- PRMT4B (protein arginine methyltransferase 4B): acts upstream of or within, IGI with PRMT4A PMID:18660432 | involved in, IEA
- PTL (Duplicated homeodomain-like superfamily protein): acts upstream of or within, IMP PMID:22507233
- RVE2 (Homeodomain-like superfamily protein): acts upstream of or within, IMP PMID:17587236
- SDG25 (SET domain protein 25): acts upstream of or within, IMP PMID:19855050
- SEF (HIT-type Zinc finger family protein): acts upstream of or within, IMP PMID:17470967
- SEU (SEUSS transcriptional co-regulator): acts upstream of or within, IGI with AP1 PMID:16854969
- SKB1 (SHK1 binding protein 1): acts upstream of or within, IMP PMID:17363895
- SUC9 (sucrose-proton symporter 9): acts upstream of or within, IMP PMID:18359840
- TAF14 (TBP-associated factor 14): involved in, IMP
- TCH2 (EF hand calcium-binding protein family): acts upstream of or within, IGI with CML23 PMID:19517005
- UGT87A2 (UDP-Glycosyltransferase superfamily protein): acts upstream of or within, IMP PMID:22404750
- ULT1 (Developmental regulator, ULTRAPETALA): involved in, IMP PMID:23632855
- VRN1 (AP2/B3-like transcriptional factor family protein): involved in, IMP PMID:12114624
- WNK8 (with no lysine (K) kinase 8): acts upstream of or within, IMP PMID:21700722

Genes annotated directly: involved in, IEA (20):
COL4, AT5G59990, AT2G33350, AT5G53420, AT4G27900, MAF5, FLP1, FLC, FPF1, COL3, AT5G41380, ASML2, AT1G63820, AGL31, AT1G04500, AT2G46670, AT1G80940, COL5, AT5G10625, MAF3

Shown not to apply (3):
- FWA (FLOWERING WAGENINGEN)
- GAI (GRAS family transcription factor family protein): involved in, IMP PMID:11606552
- RGA1 (GRAS family transcription factor family protein): involved in, IGI with GAI PMID:11606552; IMP PMID:11606552

Further genes annotated to more specific terms (79):
ACLA-1 AGAL2 AGL15 AGL18 AGL20 AGL28 AGL6 AGL8 ARF2 ARP6 AT1G14170 AT1G22610 AT2G28090 AT3G58770 AT4G17810 AT5G15270 AT5G27880 AT5G54340 AT5G54350 AT5G54360 AT5G60800 ATC BRI1 CAL CGA1
CIB1 CIB5 CPD CUL3 EDM2 EFS ELF7 ELF8 ELF9 EMF2 ENP FIE FKF1 FLK FPA FRI FTIP1 FWA FYPP3 GLK2 GNC GPRI1 HEN4 HST HUA2
J3 JMJ14 LATE MAF4 MET1 NAC089 NPY3 NPY4 NPY5 NUA PCFS4 PGI1 PHP QKY RAV1 SEC SIZ1 SPL3 SUF4 SVP TFIIS TFL1 TFL2 TSF VGT1
VIP3 VIP4 VIP5 ZFP8

Identifier: GO:0009909
Parent terms: is a regulation of post-embryonic development; is a regulation of shoot system development; is a regulation of reproductive process
Regulates: regulates flower development
Child terms with annotated genes: negative regulation of flower development (52); positive regulation of flower development (42)
